Transcription factor: Adf1 (Adh transcription factor 1)
Species: Drosophila melanogaster
Database: TFLink, small-scale evidence

Targets (3):
- Antp (Antennapedia): DNase I footprinting,inferred by curator [ORegAnno,REDfly]; PMID 20965965, 26578589, 2318884
- dpp (decapentaplegic): DNase I footprinting,inferred by curator [ORegAnno,REDfly]; PMID 20965965, 7791801, 26578589
- Adhr (Adh-related): inferred by curator [ORegAnno]; PMID 26578589, 2105454
